positive regulation of synaptic transmission, glycinergic
Bos taurus, Gene Ontology annotations

Any process that activates or increases the frequency, rate or extent of glycinergic synaptic transmission. Glycinergic synaptic transmission is the process of communication from a neuron to another neuron across a synapse using the neurotransmitter glycine.

Identifier: GO:0060094
Synonyms: positive regulation of glycinergic synaptic transmission
Parent terms: is a positive regulation of synaptic transmission; is a regulation of synaptic transmission, glycinergic
Regulates: positively regulates synaptic transmission, glycinergic
Aspect: biological process
Evidence codes: IEA electronic annotation

Genes annotated directly (1):
- SLC7A10 (solute carrier family 7 member 10): involved in, IEA
